GO term: extrinsic apoptotic signaling pathway via death domain receptors
Species: Homo sapiens
Database: Gene Ontology annotations
Description: The series of molecular signals in which a signal is conveyed from the cell surface to trigger the apoptotic death of a cell. The pathway starts with a ligand binding to a death domain receptor on the cell surface, and ends when the execution phase of apoptosis is triggered.
Identifier: GO:0008625
Synonyms: induction of apoptosis via death receptors
Parent terms: is a extrinsic apoptotic signaling pathway
Child terms with annotated genes: TRAIL-activated apoptotic signaling pathway (9)
Aspect: biological process
Evidence codes: IBA biological aspect of ancestor; IC inferred by curator; IDA direct assay; IEA electronic annotation; IMP mutant phenotype; ISS sequence or structural similarity; NAS non-traceable author statement; TAS traceable author statement

Genes annotated directly (33):
- BID (BH3 interacting domain death agonist): involved in, TAS PMID:9727491
- FADD (Fas associated via death domain): involved in, IDA PMID:24025841; TAS PMID:7538907; IDA PMID:9184224
- TNFRSF1A (TNF receptor superfamily member 1A): involved in, NAS PMID:36380021; TAS PMID:8612133
- DEDD2 (death effector domain containing 2): involved in, IMP PMID:11741985; IBA
- FAS (Fas cell surface death receptor): involved in, IDA PMID:12221075; IDA PMID:9333124
- DDX3X (DEAD-box helicase 3 X-linked): involved in, IMP PMID:18846110
- TNFRSF10A (TNF receptor superfamily member 10a): involved in, TAS PMID:9082980; NAS PMID:9311998
- BAG3 (BAG cochaperone 3): acts upstream of or within, IDA PMID:10597216
- CFLAR (CASP8 and FADD like apoptosis regulator): involved in, IBA
- DAXX (death domain associated protein): involved in, IDA PMID:9215629
- DDX47 (DEAD-box helicase 47): involved in, IDA PMID:15977068
- NGF (nerve growth factor): involved in, IDA PMID:14985763
- CASP8AP2 (caspase 8 associated protein 2): involved in, IMP PMID:17245429; ISS; IBA; IEA
- TRAF5 (TNF receptor associated factor 5): involved in, NAS PMID:36380021
- CASP8 (caspase 8): involved in, IDA PMID:11717445; IDA PMID:9184224; IBA; IEA
- MOAP1 (modulator of apoptosis 1): involved in, IMP PMID:16199525
- BIRC3 (baculoviral IAP repeat containing 3): involved in, NAS PMID:36380021
- TNFRSF10B (TNF receptor superfamily member 10b): involved in, NAS PMID:9311998
- TRADD (TNFRSF1A associated via death domain): involved in, NAS PMID:36380021; TAS PMID:8612133; IEA
- DAB2IP (DAB2 interacting protein): involved in, IMP PMID:19903888
- DIABLO (diablo IAP-binding mitochondrial protein): involved in, TAS PMID:10950947
- BLOC1S2 (biogenesis of lysosomal organelles complex 1 subunit 2): involved in, IDA PMID:18188704
- DEDD (death effector domain containing): involved in, TAS PMID:9774341; IBA
- TRAF2 (TNF receptor associated factor 2): involved in, NAS PMID:36380021
- BCL2 (BCL2 apoptosis regulator): acts upstream of or within, IDA PMID:10597216
- RIPK1 (receptor interacting serine/threonine kinase 1): involved in, NAS PMID:36380021
- FASLG (Fas ligand): acts upstream of or within, IDA PMID:26582200 | involved in, IDA PMID:18835034; IBA; IEA
- BAX (BCL2 associated X, apoptosis regulator): involved in, IC PMID:16199525
- TNF (tumor necrosis factor): involved in, IDA PMID:10521396; IDA PMID:18202225; IDA PMID:18676776; NAS PMID:21319131; 2 more
- CRADD (CARD and death domain containing adaptor protein): involved in, IC PMID:9044836
- BIRC2 (baculoviral IAP repeat containing 2): involved in, NAS PMID:36380021
- GABARAP (GABA type A receptor-associated protein): involved in, IDA PMID:15977068
- DELE1 (DAP3 binding cell death enhancer 1): involved in, IDA PMID:20563667

Complexes and other annotated entities (5):
- Caspase-8 complex: involved in, IDA PMID:11717445
- mTNF-TNR1A receptor-ligand core complex, BIRC2 variant: involved in, NAS PMID:36380021
- mTNF-TNR1A receptor-ligand core complex, BIRC3 variant: involved in, NAS PMID:36380021
- sTNF-TNR1A receptor-ligand core complex, BIRC2 variant: involved in, NAS PMID:36380021
- sTNF-TNR1A receptor-ligand core complex, BIRC3 variant: involved in, NAS PMID:36380021

Further genes annotated to more specific terms (4):
SPI1 PRNP ZDHHC3 TNFSF10
